Organism: Homo sapiens
Source: HumanCyc, ConsensusPathDB

Genes (7):
B3GALT6, B3GAT1, B3GAT2, B3GAT3, B4GALT7, XYLT1, XYLT2

Pathway: glycoaminoglycan-protein linkage region biosynthesis
